# transcription regulator complex

Organism: Rattus norvegicus
Source: Gene Ontology annotations
Aspect: cellular component
Evidence codes: IBA biological aspect of ancestor; IDA direct assay; IEA electronic annotation; ISO sequence orthology; ISS sequence or structural similarity; TAS traceable author statement

A protein complex that is capable of associating with DNA by direct binding, or via other DNA-binding proteins or complexes, and regulating transcription.

Genes annotated directly (19):
- Apex1 (apurinic/apyrimidinic endodeoxyribonuclease 1): part of, IDA PMID:15084519
- Atf1 (activating transcription factor 1): part of, IDA PMID:14576830; IEA; ISO
- Bmal1 (basic helix-loop-helix ARNT like 1): part of, IEA; ISS; ISO
- Clock (clock circadian regulator): part of, IEA; ISS; ISO
- Creb1 (cAMP responsive element binding protein 1): part of, IDA PMID:15632413; IEA; ISO
- Crebbp (CREB binding lysine acetyltransferase): part of, IDA PMID:15632413; IBA; IEA; ISO
- Ctnnb1 (catenin beta 1): part of, ISS; ISO
- Elob (elongin B): part of, IDA PMID:7638163
- Epas1 (endothelial PAS domain protein 1): part of, IEA; IBA; ISO
- Isl1 (ISL LIM homeobox 1): part of, IDA PMID:18539116
- Klf4 (KLF transcription factor 4): part of, IDA PMID:15632413; IEA; ISO
- Ptf1a (pancreas associated transcription factor 1a): part of, IDA PMID:1720355; IEA; ISO
- Smad2 (SMAD family member 2): part of, IEA; ISS; ISO
- Smad3 (SMAD family member 3): part of, IDA PMID:16891311; IEA; ISO
- Sox9 (SRY-box transcription factor 9): part of, IDA PMID:19828133; IEA; ISO
- Tcf3 (transcription factor 3): part of, IDA PMID:19828133; IBA; ISO
- Tp53 (tumor protein p53): part of, IDA PMID:15632413; ISO
- Vhl (von Hippel-Lindau tumor suppressor): part of, TAS PMID:1966765
- Yy1 (YY1 transcription factor): part of, IDA PMID:11487577; ISO

Genes annotated directly: part of, ISO (80):
- Lhx3 (LIM homeobox 3)
- Bex2 (brain expressed X-linked 2)
- Gata6 (GATA binding protein 6)
- Creg1 (cellular repressor of E1A-stimulated genes 1)
- Sox2 (SRY-box transcription factor 2)
- Nr6a1 (nuclear receptor subfamily 6, group A, member 1)
- Tfeb (transcription factor EB)
- Sox4 (SRY-box transcription factor 4)
- Pou5f1 (POU class 5 homeobox 1)
- Foxp2 (forkhead box P2)
- Hoxa9 (homeobox A9)
- Pou3f2 (POU class 3 homeobox 2)
- Runx2 (RUNX family transcription factor 2)
- Ankrd1 (ankyrin repeat domain 1)
- Tbx5 (T-box transcription factor 5)
- Prop1 (PROP paired-like homeobox 1)
- Rxra (retinoid X receptor alpha)
- Lpin1 (lipin 1)
- Mlxipl (MLX interacting protein-like)
- Hnf1b (HNF1 homeobox B)
- Sry3b2 (sex-determining region Y protein 3B2)
- Nfatc1 (nuclear factor of activated T-cells 1)
- Myod1 (myogenic differentiation 1)
- Kat5 (lysine acetyltransferase 5)
- Usf1 (upstream transcription factor 1)
- Trrap (transformation/transcription domain-associated protein)
- Msx1 (msh homeobox 1)
- Esr1 (estrogen receptor 1)
- Ets1 (ETS proto-oncogene 1, transcription factor)
- Mef2a (myocyte enhancer factor 2a)
- Foxp4 (forkhead box P4)
- Eya3 (EYA transcriptional coactivator and phosphatase 3)
- Tcf7l2 (transcription factor 7 like 2)
- Scx (scleraxis bHLH transcription factor)
- Dhrs7b (dehydrogenase/reductase 7B)
- Ncoa6 (nuclear receptor coactivator 6)
- Foxa2 (forkhead box A2)
- Ascc1 (activating signal cointegrator 1 complex subunit 1)
- Otx2 (orthodenticle homeobox 2)
- Rarg (retinoic acid receptor, gamma)
- Lmo2 (LIM domain only 2)
- Cdk4 (cyclin-dependent kinase 4)
- Lef1 (lymphoid enhancer binding factor 1)
- Zfhx3 (zinc finger homeobox 3)
- Hdac9 (histone deacetylase 9)
- Pitx2 (paired-like homeodomain 2)
- Ecsit (ECSIT signaling integrator)
- Hdac2 (histone deacetylase 2)
- Arid5a (AT-rich interaction domain 5A)
- Yap1 (Yes1 associated transcriptional regulator)
- Nkx2-5 (NK2 homeobox 5)
- Crem (cAMP responsive element modulator)
- Twist2 (twist family bHLH transcription factor 2)
- Tal1 (TAL bHLH transcription factor 1, erythroid differentiation factor)
- Sry (sex determining region Y)
- Pbx2 (PBX homeobox 2)
- Ncor1 (nuclear receptor co-repressor 1)
- Aatf (apoptosis antagonizing transcription factor)
- Rbm14 (RNA binding motif protein 14)
- Pbxip1 (PBX homeobox interacting protein 1)
- Pou2f1 (POU class 2 homeobox 1)
- Foxp3 (forkhead box P3)
- Figla (folliculogenesis specific bHLH transcription factor)
- Alx1 (ALX homeobox 1)
- Ssbp3 (single stranded DNA binding protein 3)
- Rela (RELA proto-oncogene, NF-kB subunit)
- Tp73 (tumor protein p73)
- Foxf2 (forkhead box F2)
- Sox5 (SRY-box transcription factor 5)
- Nkx2-1 (NK2 homeobox 1)
- Pou3f1 (POU class 3 homeobox 1)
- Ncoa2 (nuclear receptor coactivator 2)
- Cdk2 (cyclin dependent kinase 2)
- Prkdc (protein kinase, DNA-activated, catalytic subunit)
- Msx2 (msh homeobox 2)
- Med27 (mediator complex subunit 27)
- Snai3 (snail family transcriptional repressor 3)
- Sra1 (steroid receptor RNA activator 1)
- Atf5 (activating transcription factor 5)
- Taf1 (TATA-box binding protein associated factor 1)

Genes annotated directly: part of, IEA; ISO (92):
Abt1 Ajuba Alx4 Arnt Arnt2 Ascl3 Atf4 Atf7ip Barx2 Bsx Crx Dmbx1 E2f1 Ep300 Flywch1 Fos Foxe3 Foxh1 Foxp1 Gata1 Gata2 Gcm1 Gfi1b Gsc Hand2
Hax1 Hcls1 Hdac1 Helt Hes6 Hnf1a Hoxa10 Hoxa11 Hoxb13 Hoxd12 Klf5 Lbx1 Ldb1 Lhx1 Mafb Med17 Med25 Med7 Mef2b Meis1 Mga Mta2 Naa15 Ncoa1 Nr1i2
Nr2e3 Onecut3 Parp1 Pbx1 Pbx3 Pdlim1 Pitx1 Pknox1 Pou2f3 Pou4f2 Pus1 Rara Rb1 Rbpj Rbpjl Rfx3 Riox2 Satb2 Sin3a Smad1 Smad4 Snf8 Sox14 Sox15 Sox17
Sox18 Sox8 Spi1 Stat3 Taf7 Tbl1x Tbx2 Tcf21 Tead1 Tead2 Tead3 Tfap2d Tfdp1 Tp63 Wwtr1 Xrcc6 Zfpm1

Genes annotated directly: part of, IBA (25):
- Atf7ip2 (activating transcription factor 7 interacting protein 2)
- Gps2 (G protein pathway suppressor 2)
- Hif1a (hypoxia inducible factor 1 subunit alpha)
- Hif3a (hypoxia inducible factor 3 subunit alpha)
- Junb (JunB proto-oncogene, AP-1 transcription factor subunit)
- Jund (JunD proto-oncogene, AP-1 transcription factor subunit)
- Mideas (mitotic deacetylase associated SANT domain protein)
- Nfat5 (nuclear factor of activated T-cells 5)
- Nfatc3 (nuclear factor of activated T-cells 3)
- Nr4a2 (nuclear receptor subfamily 4, group A, member 2)
- Ptov1 (PTOV1, extended AT-hook containing adaptor protein)
- Rcor1 (REST corepressor 1)
- Rcor2 (REST corepressor 2)
- Six5 (SIX homeobox 5)
- Six6 (SIX homeobox 6)
- Skil (SKI-like proto-oncogene)
- Skor2 (SKI family transcriptional corepressor 2)
- Tle2 (TLE family member 2, transcriptional corepressor)
- Tle3 (TLE family member 3, transcriptional corepressor)
- Tle4 (TLE family member 4, transcriptional corepressor)
- Tle6 (TLE family member 6, subcortical maternal complex member)
- Tle7 (TLE family member 7)
- Trerf1 (transcriptional regulating factor 1)
- Yy2 (YY2 transcription factor)
- Zfp42 (zinc finger protein 42)

Genes annotated directly: part of, IEA (23):
- Ascl4 (achaete-scute family bHLH transcription factor 4)
- Ascl5 (achaete-scute family bHLH transcription factor 5)
- Bmal2 (basic helix-loop-helix ARNT like 2)
- Cebpa (CCAAT/enhancer binding protein alpha)
- E2f2 (E2F transcription factor 2)
- E2f3 (E2F transcription factor 3)
- E2f4 (E2F transcription factor 4)
- E2f5 (E2F transcription factor 5)
- E2f6 (E2F transcription factor 6)
- E2f7 (E2F transcription factor 7)
- E2f8 (E2F transcription factor 8)
- Nfyb (nuclear transcription factor Y subunit beta)
- Nfyc (nuclear transcription factor Y subunit gamma)
- Npas2 (neuronal PAS domain protein 2)
- Pax3 (paired box 3)
- Pax7 (paired box 7)
- Smad5 (SMAD family member 5)
- Smad6 (SMAD family member 6)
- Smad7 (SMAD family member 7)
- Smad9 (SMAD family member 9)
- Taf4 (TATA-box binding protein associated factor 4)
- Taf4b (TATA-box binding protein associated factor 4b)
- Tfdp2 (transcription factor Dp-2)

Genes annotated directly: part of, IBA; ISO (12):
Ldb2, Med23, Nfatc4, Nr4a1, Nr4a3, Rbl1, Rbl2, Ski, Sub1, Tcf12, Tcf4, Tle1

Genes annotated directly: part of, IBA; IEA; ISO (7):
Npas4, Dach1, Six1, Tead4, Jun, Nfatc2, Skor1

Further genes annotated to more specific terms (280):
Akirin2, Tbx18, Nr1h2, Gtf3c6, H1f0, Taf3, S100a10, Ccnh, Vdr, Xbp1, Med11, Pparg, Pou6f1, Pygo2, Chd4, Sp1, Nr0b2, Atf2, Gtf3c4, Supt3h, Ankrd17, Taf1a, Rarb, Ascl2, Taf1b,
Hand1, Pygo1, Hdac3, Mycn, Irf9, Gatad2b, Cry2, Fosl1, Rab24, Hey2, Maf, Cebpz, Rfxap, Chd3, Crebzf, Pou4f1, Mbd2, Ctbp2, Ncor2, Mxd1, Tbp, Nfe2l1, Med14, Cbfb, Hlf,
Med26, Bin1, Lin54, Ascl1, Pasd1, Taf11, Pou6f2, Gtf2f2, Bach2, Rcor3, Ccnd1, Ercc3, Med6, Snapc3, Myc, Snapc2, Men1, Sdr16c5, Med9, Nfe2l2, Ddit3, Taf12, Ctbp1, Tfap4, Dbp,
Rxrg, Runx3, Prdm10, Fosl2, Cebpe, Phf12, Taf5l1, Maff, Cbx3, Sall1, Maml1, Gtf2h5, Gtf2a1l, Cebpg, Myf5, Med20, Gatad2a, Nr5a1, Med1, Bdp1, Taf7l, Taf9, N4bp2l2, Nr1h4, Hipk2,
Hoxc9, Bcl9, Creb3, ENSRNOG00000068380, Mdm4, Stat1, Stat5a, Deaf1, Wwox, Pou1f1, Ar, Hdac5, Trim28, Etv3, Spen, Gtf2a1, Hnrnpu, Stat6, Gemin5, Rbbp7, Gtf3c1, Nono, Mxi1, Rbbp4, Taf8,
Rest, Med15, Ncoa3, Gtf2a2, Tbx22, Atf7, Ywhab, Gtf3c3, Pou2af1, Thra, Gli3, Med19, Nfil3, Mbd3, Tbl1xr1, Carm1, Gtf2e2, Mdm2, Cdk7, Tcea1, Gtf2f1, Snapc1, Nfe2, Gtf2h2, Ppara,
Arid4a, Stat5b, Myog, Atf3, Lin52, Jdp2, Nr1h5, Cebpd, Slc25a2, Lmo4, Neurod1, Rfxank, Pou3f4, LOC120103497, Rfx5, Mnat1, Atf6b, Rxrb, Hyal2, Ercc2, Gtf2h1, Tbpl1, Mnt, Mier1, Taf13,
Gtf2h3, Pou4f3, Prdm16, Gata4, Atf6, Med30, Kdm1a, Pspc1, Mta1, Stat4, Anxa2, Hoxb9, Zbtb16, Foxo3, Ctnnbip1, Mxd4, Gtf2e1, Pou5f2, Elane, Gtf2b, Med4, Batf3, Brf2, Nfe2l3, Gfi1,
Hltf, Ing2, Taf9b, Taf1d, Bcl9l, Mafg, Tada3, Snapc4, Med24, Cbx5, Tbx15, Anks6, Insm1, Rbbp8, Taf6, Sfpq, Bach1, Taf1c, Taf2, Taf5, Nfya, Rbbp4l1, Pou3f3, Batf2, Cdk2ap1,
Jazf1, Taf11l1, Nr1h3, Ddx20, Taf8l1, Nr5a2, Med18, Mta3, Med28, Gmnn, Tcf15, Gtf2h4, Notch1, Myb, Gtf3c2, Relb, Adnp, C1d, Lin37, Med16, Med10, Depdc1, Dr1, Drap1, Med31,
Hmga1, Kat2a, ENSRNOG00000064241, Taf10, Coro2a, Gtf3c5, Runx1, Med21, Mxd3, Cebpb, Med22, Chd5, Med8, Batf, Max, Myf6, Taf6l, Cdx2, Hnrnpab, Lin9, Cdk2ap2, Hdac1l, Sp3, Hdgf, LOC103694537,
Thrb, Hdac4, Hmgb1, Per2, Stat2

Identifier: GO:0005667
Parent terms: is a protein-containing complex
Child terms with annotated genes: RNA polymerase I transcription regulator complex (5); NuRD complex (19); transcription repressor complex (91); snRNA-activating protein complex (4); RNA polymerase II transcription regulator complex (267); RNA polymerase III transcription regulator complex (9); CHOP-ATF3 complex (2)
